# polytene chromosome

Organism: Drosophila melanogaster
Source: FlyBase phenotype annotations (phenotypic class, or the anatomical structure affected)

Genes whose perturbation gives this phenotype (38):
- Antp (Antennapedia): Antp<Aus> PMID:9283598
- Clamp (Chromatin-linked adaptor for MSL proteins): Clamp<2> (larval stage) PMID:27995349
- dra: dra<47> PMID:9283598
- E(bx) (Enhancer of bithorax): E(bx)<Nurf301-2> PMID:12502740
- E(z) (Enhancer of zeste): E(z)<61> (heat sensitive) PMID:8467801
- efe (efendi): efe<89> PMID:9283598; efe<23> PMID:9283598; efe<79> PMID:9283598; 1 more
- Eip63E (Ecdysone-induced protein 63E): Eip63E<E1> PMID:10772789; Eip63E<CC> PMID:10772789; Eip63E<FF> PMID:10772789; 1 more
- hd (humpty dumpty): hd<γ2> PMID:15854909; hd<Ff> PMID:15854909
- hexe (hexe): hexe<77> PMID:9283598
- His3.3B (Histone H3.3B): His3.3B<K9R> PMID:29133298
- Hsf (Heat shock factor): Hsf<4> PMID:11040217
- Invadolysin (invadolysin): Invadolysin<4Y7> PMID:15557119; Invadolysin<1> PMID:15557119
- Iswi (Imitation SWI): Iswi<1> PMID:10882076; Iswi<2> PMID:10882076
- JIL-1 (JIL-1 kinase): JIL-1<EP3657> PMID:11371341; JIL-1<z2> PMID:16339185; JIL-1<z2> PMID:17660558; 6 more
- jumu (jumeau): jumu<D631> PMID:20213139
- l(1)3Ai (lethal (1) 3Ai): l(1)3Ai<1>
- mali (mali): mali<MN> PMID:9283598
- mamo (maternal gene required for meiosis): mamo<SVA53> (germline clone) PMID:23876313
- Mcm10 (Minichromosome maintenance 10): Mcm10<d08029> PMID:20498296
- mer-on-3 (merlin on 3): mer-on-3<14> PMID:9283598
- mle (maleless): mle<8> PMID:10224258
- Orc2 (Origin recognition complex subunit 2): Orc2<γ4> (larval stage) PMID:9679132
- pds5 (precocious dissociation of sisters 5): pds5<e6> PMID:16207752; pds5<e3> PMID:16207752
- pfy (puffy): pfy<BM2> (male) PMID:11006630; pfy<BM2> (male)
- PIG-Q (Phosphatidylinositol glycan anchor biosynthesis class Q): PIG-Q<9e2-10> PMID:8244005
- pzg (putzig): pzg<7.1> PMID:15292401
- RfC4 (Replication factor C subunit 4): RfC4<A18> PMID:11438670; RfC4<e20> PMID:11438670
- scf (supercoiling factor): scf<Hsp83.Tag:FLAG> (male) PMID:17035293
- srn (stern): srn<88> PMID:9283598
- Su(var)205 (Suppressor of variegation 205): Su(var)205<G4DBD.hs> PMID:11179225
- Su(var)3-7 (Suppressor of variegation 3-7): Su(var)3-7<7.1A> (male) PMID:16234327; Su(var)3-7<14> (male) PMID:16234327
- Su(var)3-9 (Suppressor of variegation 3-9): Su(var)3-9<6> PMID:17151257; Su(var)3-9<6> PMID:19189944
- SuUR (Suppressor of Under-Replication): SuUR<+t4.9> PMID:19685068; SuUR<+t4.9> PMID:12644953; SuUR<ES> PMID:11862456; 2 more
- teu (teufel): teu<98> PMID:9283598
- tld (tolloid): tld<MBT> PMID:8830723
- woc (without children): woc<251> PMID:16364909; woc<468> PMID:16364909; woc<B111> PMID:16364909
- Yeti (yeti): Yeti<LP1> (larval stage) PMID:24652835
- yeti-MBT (yeti Malignant Brain Tumor): yeti-MBT<MBT> PMID:8830723
